positive regulation of behavioral fear response
Bos taurus, Gene Ontology annotations

Any process that activates or increases the frequency, rate or extent of behavioral fear response.

Identifier: GO:2000987
Synonyms: positive regulation of behavioural fear response
Parent terms: is a positive regulation of defense response; is a positive regulation of behavior; is a positive regulation of fear response; is a regulation of behavioral fear response
Regulates: positively regulates behavioral fear response
Aspect: biological process
Evidence codes: IBA biological aspect of ancestor; IEA electronic annotation; ISS sequence or structural similarity

Genes annotated directly (4):
- DRD2 (dopamine receptor D2): involved in, IEA
- GRP (gastrin releasing peptide): involved in, ISS; IBA
- GRPR (gastrin releasing peptide receptor): involved in, IEA
- MEF2C (myocyte enhancer factor 2C): involved in, ISS
